regulation of apoptotic cell clearance
Macaca mulatta, Gene Ontology annotations

Any process that modulates the frequency, rate or extent of apoptotic cell clearance.

Identifier: GO:2000425
Synonyms: regulation of apoptotic cell removal; regulation of efferocytosis; regulation of programmed cell clearance
Parent terms: is a regulation of phagocytosis
Regulates: regulates apoptotic cell clearance
Child terms with annotated genes: positive regulation of apoptotic cell clearance (6)
Aspect: biological process
Evidence codes: IEA electronic annotation

Genes annotated directly (1):
- TGM2 (transglutaminase 2): involved in, IEA

Further genes annotated to more specific terms (6):
- TREM2 (triggering receptor expressed on myeloid cells 2)
- LOC714514 (complement C3)
- LOC721200 (complement C4-A)
- LOC723314
- C4B (complement C4B (Chido/Rodgers blood group))
- C3 (complement C3)
